Organism: Rattus norvegicus
Source: Gene Ontology annotations
Aspect: biological process
Evidence codes: ISO sequence orthology

Genes annotated directly (1):
- Gli3 (GLI family zinc finger 3): acts upstream of or within, ISO

GO term: anterior semicircular canal development
The progession of the anterior semicircular canal from its initial formation to the mature structure.
Identifier: GO:0060873
Parent terms: is a semicircular canal development
